Organism: Canis lupus familiaris
Source: Gene Ontology annotations
Aspect: molecular function
Evidence codes: IBA biological aspect of ancestor; IEA electronic annotation

Genes annotated directly (1):
- HSF4 (heat shock transcription factor 4): enables, IBA; IEA

Genes annotated directly: enables, IEA (5):
EDA FADD FEM1B RIPK1 TMBIM1

Further genes annotated to more specific terms (4):
NTF4, BDNF, NTF3, NGF

GO term: death receptor binding
Binding to a member of the death receptor (DR) family. The DR family falls within the tumor necrosis factor receptor superfamily and is characterized by a cytoplasmic region of ~80 residues termed the death domain (DD).
Identifier: GO:0005123
Parent terms: is a tumor necrosis factor receptor superfamily binding
Child terms with annotated genes: nerve growth factor receptor binding (4)
